Organism: Danio rerio
Source: FishEnrichr library GO Biological Process GeneRIF
Set type: genes linked to the term through PubMed papers that mention both

Genes (17):
- adgrg6 (adhesion G protein-coupled receptor G6)
- arf1 (ARF GTPase 1)
- arnt2 (aryl hydrocarbon receptor nuclear translocator 2)
- fgf4 (fibroblast growth factor 4)
- grhl2b (grainyhead like transcription factor 2b)
- hdac1 (histone deacetylase 1)
- hint2 (histidine triad nucleotide binding protein 2)
- ildr1b (immunoglobulin like domain containing receptor 1b)
- itpr3 (inositol 1,4,5-trisphosphate receptor, type 3)
- mif (macrophage migration inhibitory factor)
- ncs1a (neuronal calcium sensor 1a)
- pi4kb (phosphatidylinositol 4-kinase, catalytic, beta)
- slc25a25a (solute carrier family 25 member 25a)
- slc26a2 (solute carrier family 26 member 2)
- trpc5a (transient receptor potential cation channel, subfamily C, member 5a)
- vamp2 (vesicle-associated membrane protein 2)
- vdrb (vitamin D receptor b)

Gene list: semicircular canal development (GO:0060872)
